# insulin-like growth factor receptor activity

Organism: Xenopus laevis
Source: Gene Ontology annotations
Aspect: molecular function
Evidence codes: IDA direct assay

Combining with insulin-like growth factor receptor ligand and transmitting the signal across the plasma membrane to initiate a change in cell activity.

Genes annotated directly (1):
- igf1r.S (insulin like growth factor 1 receptor S homeolog): enables, IDA PMID:1847619

Identifier: GO:0005010
Synonyms: IGF receptor activity; IGF-activated receptor activity; insulin-like growth factor-activated receptor activity
Parent terms: is a transmembrane receptor protein tyrosine kinase activity
